# mmu-miR-1892

Organism: Mus musculus
Source: DIANA-TarBase v9

Targets supported by HITS-CLIP (5):
- Rad18 (RAD18 E3 ubiquitin protein ligase)
- Cdc42se1 (CDC42 small effector 1)
- Ehbp1l1 (EH domain binding protein 1-like 1)
- Rrm2 (ribonucleotide reductase M2)
- Ccnd2 (cyclin D2)
